Organism: Homo sapiens
Source: Gene Ontology annotations
Aspect: molecular function
Evidence codes: EXP inferred from experiment; IBA biological aspect of ancestor; IDA direct assay; IEA electronic annotation; IMP mutant phenotype

Genes annotated directly (1):
- DHCR7: enables, IMP PMID:38297129; IMP PMID:38297130; EXP PMID:9465114; IDA PMID:9465114; 2 more

GO term: 7-dehydrocholesterol reductase activity
Catalysis of the reaction: cholesterol + NADP+ = 7-dehydrocholesterol + H+ + NADPH.
Identifier: GO:0047598
Parent terms: is a oxidoreductase activity, acting on the CH-CH group of donors, NAD or NADP as acceptor
